Organism: Homo sapiens
Source: Probes & Drugs

Targets (108):
- AAK1 (AP2 associated kinase 1): biochemical pActivity 5.8
- ABCB11 (ATP binding cassette subfamily B member 11): biochemical pActivity 5.27
- ABL1 (ABL proto-oncogene 1, non-receptor tyrosine kinase): inhibitor; biochemical pActivity 7.2; cellular pActivity 7.0
- ABL2 (ABL proto-oncogene 2, non-receptor tyrosine kinase): biochemical pActivity 6.57
- ACVR2B (activin A receptor type 2B): biochemical pActivity 5.28
- ADORA3 (adenosine A3 receptor): biochemical pActivity 5.34
- ANKK1 (ankyrin repeat and kinase domain containing 1): biochemical pActivity 5.44
- AURKA (aurora kinase A): biochemical pActivity 6.78
- AURKB (aurora kinase B): biochemical pActivity 7.3
- AURKC (aurora kinase C): biochemical pActivity 8.89
- AXL (AXL receptor tyrosine kinase): biochemical pActivity 6.38
- BCR (BCR activator of RhoGEF and GTPase): biochemical pActivity 6.73
- BLK (BLK proto-oncogene, Src family tyrosine kinase): biochemical pActivity 5.51
- BMP2K (BMP2 inducible kinase): biochemical pActivity 5.82
- BMPR1B (bone morphogenetic protein receptor type 1B): biochemical pActivity 5.54
- CAMKK1 (calcium/calmodulin dependent protein kinase kinase 1): biochemical pActivity 5.85
- CAMKK2 (calcium/calmodulin dependent protein kinase kinase 2): biochemical pActivity 5.82
- CDC42BPB (CDC42 binding protein kinase beta): biochemical pActivity 5.32
- CDK16 (cyclin dependent kinase 16): biochemical pActivity 5.28
- CDKL2 (cyclin dependent kinase like 2): biochemical pActivity 6.28
- CHRM2 (cholinergic receptor muscarinic 2): cellular pActivity 5.38
- CSF1R (colony stimulating factor 1 receptor): biochemical pActivity 7.4
- CSK (C-terminal Src kinase): biochemical pActivity 5.96
- CSNK2A2 (casein kinase 2 alpha 2): biochemical pActivity 5.55
- DDR1 (discoidin domain receptor tyrosine kinase 1): biochemical pActivity 6.47
- DDR2 (discoidin domain receptor tyrosine kinase 2): biochemical pActivity 5.28
- DLK1 (delta like non-canonical Notch ligand 1): biochemical pActivity 5.77
- EGFR (epidermal growth factor receptor): biochemical pActivity 5.42
- EIF2AK2 (eukaryotic translation initiation factor 2 alpha kinase 2): biochemical pActivity 5.13
- EPHB6 (EPH receptor B6): biochemical pActivity 6.44
- FECH (ferrochelatase): biochemical pActivity 5.17
- FGFR1 (fibroblast growth factor receptor 1): biochemical pActivity 6.57
- FGFR2 (fibroblast growth factor receptor 2): biochemical pActivity 6.96
- FGFR3 (fibroblast growth factor receptor 3): biochemical pActivity 6.68
- FGR (FGR proto-oncogene, Src family tyrosine kinase): biochemical pActivity 5.97
- FLT1 (fms related receptor tyrosine kinase 1): inhibitor; biochemical pActivity 10.0
- FLT3 (fms related receptor tyrosine kinase 3): biochemical pActivity 6.6
- FLT4 (fms related receptor tyrosine kinase 4): inhibitor; biochemical pActivity 10.0
- GAK (cyclin G associated kinase): biochemical pActivity 5.57
- GRK4 (G protein-coupled receptor kinase 4): biochemical pActivity 5.64
- HDAC6 (histone deacetylase 6): biochemical pActivity 6.39
- HUNK (hormonally up-regulated Neu-associated kinase): biochemical pActivity 5.82
- IRAK1 (interleukin 1 receptor associated kinase 1): biochemical pActivity 5.51
- ITK (IL2 inducible T cell kinase): biochemical pActivity 5.92
- JAK2 (Janus kinase 2): biochemical pActivity 5.48
- JAK3 (Janus kinase 3): biochemical pActivity 5.51
- KDR (kinase insert domain receptor): inhibitor; biochemical pActivity 8.91; cellular pActivity 9.06
- KIT (KIT proto-oncogene, receptor tyrosine kinase): biochemical pActivity 8.46; cellular pActivity 6.98
- LCK (LCK proto-oncogene, Src family tyrosine kinase): biochemical pActivity 5.57
- LRRK2 (leucine rich repeat kinase 2): biochemical pActivity 6.02
- MAP2K1 (mitogen-activated protein kinase kinase 1): biochemical pActivity 5.57
- MAP2K2 (mitogen-activated protein kinase kinase 2): biochemical pActivity 5.58
- MAP2K5 (mitogen-activated protein kinase kinase 5): biochemical pActivity 6.85
- MAP3K12 (mitogen-activated protein kinase kinase kinase 12): biochemical pActivity 5.77
- MAP3K19 (mitogen-activated protein kinase kinase kinase 19): biochemical pActivity 6.57
- MAP3K20 (mitogen-activated protein kinase kinase kinase 20): biochemical pActivity 5.46
- MAP3K3 (mitogen-activated protein kinase kinase kinase 3): biochemical pActivity 5.55
- MAP3K4 (mitogen-activated protein kinase kinase kinase 4): biochemical pActivity 5.25
- MAP3K9 (mitogen-activated protein kinase kinase kinase 9): biochemical pActivity 5.52
- MAP4K1 (mitogen-activated protein kinase kinase kinase kinase 1): biochemical pActivity 6.48
- MAP4K2 (mitogen-activated protein kinase kinase kinase kinase 2): biochemical pActivity 5.89
- MAP4K3 (mitogen-activated protein kinase kinase kinase kinase 3): biochemical pActivity 5.92
- MAP4K4 (mitogen-activated protein kinase kinase kinase kinase 4): biochemical pActivity 6.1
- MAP4K5 (mitogen-activated protein kinase kinase kinase kinase 5): biochemical pActivity 5.91
- MAPK10 (mitogen-activated protein kinase 10): biochemical pActivity 5.96
- MAPK8 (mitogen-activated protein kinase 8): biochemical pActivity 5.41
- MERTK (MER proto-oncogene, tyrosine kinase): biochemical pActivity 5.5
- MET (MET proto-oncogene, receptor tyrosine kinase): biochemical pActivity 6.0
- MINK1 (misshapen like kinase 1): biochemical pActivity 6.25
- MYLK2 (myosin light chain kinase 2): biochemical pActivity 5.89
- MYLK3 (myosin light chain kinase 3): biochemical pActivity 5.59
- MYO3A (myosin IIIA): biochemical pActivity 5.72
- NTRK1 (neurotrophic receptor tyrosine kinase 1): biochemical pActivity 5.75
- NUAK2 (NUAK family kinase 2): biochemical pActivity 5.89
- PAK4 (p21 (RAC1) activated kinase 4): biochemical pActivity 5.35
- PDGFRA (platelet derived growth factor receptor alpha): biochemical pActivity 9.29
- PDGFRB (platelet derived growth factor receptor beta): biochemical pActivity 8.8; cellular pActivity 8.8
- PKN2 (protein kinase N2): biochemical pActivity 5.57
- PLK4 (polo like kinase 4): inhibitor; biochemical pActivity 7.34
- RET (ret proto-oncogene): biochemical pActivity 6.92
- RIOK1 (RIO kinase 1): biochemical pActivity 5.92
- RIOK3 (RIO kinase 3): biochemical pActivity 6.0
- RIPK1 (receptor interacting serine/threonine kinase 1): biochemical pActivity 5.6
- RIPK2 (receptor interacting serine/threonine kinase 2): biochemical pActivity 5.0
- RIPK4 (receptor interacting serine/threonine kinase 4): biochemical pActivity 5.85
- ROS1 (ROS proto-oncogene 1, receptor tyrosine kinase): biochemical pActivity 5.5
- SIK1 (salt inducible kinase 1): biochemical pActivity 5.68
- SLC6A3 (solute carrier family 6 member 3): biochemical pActivity 7.16
- SLK (STE20 like kinase): biochemical pActivity 5.61
- SRPK1 (SRSF protein kinase 1): biochemical pActivity 5.75
- SRPK3 (SRSF protein kinase 3): biochemical pActivity 5.64
- STK10 (serine/threonine kinase 10): biochemical pActivity 5.74
- STK16 (serine/threonine kinase 16): biochemical pActivity 6.43
- STK3 (serine/threonine kinase 3): biochemical pActivity 5.66
- STK4 (serine/threonine kinase 4): biochemical pActivity 5.85
- TBXA2R (thromboxane A2 receptor): biochemical pActivity 5.06
- TEK (TEK receptor tyrosine kinase): biochemical pActivity 6.51
- TESK1 (testis associated actin remodelling kinase 1): biochemical pActivity 5.37
- TIE1 (tyrosine kinase with immunoglobulin like and EGF like domains 1): biochemical pActivity 7.01
- TNIK (TRAF2 and NCK interacting kinase): biochemical pActivity 6.25
- TNK1 (tyrosine kinase non receptor 1): biochemical pActivity 6.26
- TNK2 (tyrosine kinase non receptor 2): biochemical pActivity 5.22
- TTK (TTK protein kinase): biochemical pActivity 5.41
- TXK (TXK tyrosine kinase): biochemical pActivity 5.62
- TYK2 (tyrosine kinase 2): biochemical pActivity 5.44
- ULK2 (unc-51 like autophagy activating kinase 2): biochemical pActivity 5.0
- ULK3 (unc-51 like kinase 3): biochemical pActivity 6.17
- YES1 (YES proto-oncogene 1, Src family tyrosine kinase): biochemical pActivity 5.57

Compound: AXITINIB
